Charcot-Marie-Tooth disease type 4D
Homo sapiens, GenCC gene-disease validity submissions

Identifier: MONDO:0011085

Genes (1):
- NDRG1 (N-myc downstream regulated 1): definitive (autosomal recessive, Illumina) PMID:10831399 PMID:12872253; strong (autosomal recessive, Labcorp Genetics (formerly Invitae)) PMID:1081399 PMID:8841199; supportive (autosomal recessive, Orphanet) PMID:10831399 PMID:20301641; strong (autosomal recessive, PanelApp Australia) PMID:10831399 PMID:24136616; 1 more
